Set: thyroid follicle
Species: Homo sapiens
Database: Harmonizome dataset TISSUES Text-mining Tissue Protein Expression Evidence Scores
Description: Discrete, cystlike units of the thyroid gland that are lined with cuboidal epithelium and are filled with a colloid substance, about 30 to each lobule. (BRENDA Tissue and Enzyme Source Ontology, BTO_0004708)
Set type: tissue
Association: protein-tissue associations from automated text-mining of biomedical literature
Measurement: association by text-mining

Genes (78):
- TG (thyroglobulin)
- TPO (thyroid peroxidase)
- CALCA (calcitonin related polypeptide alpha)
- ARMC9 (armadillo repeat containing 9)
- SLC26A4 (solute carrier family 26 member 4)
- TSHR (thyroid stimulating hormone receptor)
- SLC5A5 (solute carrier family 5 member 5)
- NKX2-1 (NK2 homeobox 1)
- ANO10 (anoctamin 10)
- PAX8 (paired box 8)
- UBTF (upstream binding transcription factor)
- CDSN (corneodesmosin)
- TSHB (thyroid stimulating hormone subunit beta)
- ATP6V0A2 (ATPase H+ transporting V0 subunit a2)
- SLC5A8 (solute carrier family 5 member 8)
- IGF1 (insulin like growth factor 1)
- DUOX2 (dual oxidase 2)
- TECTB (tectorin beta)
- MAL2 (mal, T cell differentiation protein 2)
- DUOXA2 (dual oxidase maturation factor 2)
- IYD (iodotyrosine deiodinase)
- CTSH (cathepsin H)
- SST (somatostatin)
- KRT19 (keratin 19)
- OPHN1 (oligophrenin 1)
- MAL (mal, T cell differentiation protein (MAL blood group))
- INS (insulin)
- LGALS3 (galectin 3)
- HAP1 (huntingtin associated protein 1)
- ACP3 (acid phosphatase 3)
- FASLG (Fas ligand)
- PRSS3 (serine protease 3)
- DUOX1 (dual oxidase 1)
- TF (transferrin)
- CITED1 (Cbp/p300 interacting transactivator with ED-rich tail 1)
- GBP1 (guanylate binding protein 1)
- GJB1 (gap junction protein beta 1)
- DUOXA1 (dual oxidase maturation factor 1)
- RET (ret proto-oncogene)
- FOXE1 (forkhead box E1)
- APC (APC regulator of Wnt signaling pathway)
- IL1A (interleukin 1 alpha)
- ING1 (inhibitor of growth family member 1)
- SRRM2 (serine/arginine repetitive matrix 2)
- EPB41 (erythrocyte membrane protein band 4.1)
- TGFB1 (transforming growth factor beta 1)
- IGF2R (insulin like growth factor 2 receptor)
- TTR (transthyretin)
- P4HB (prolyl 4-hydroxylase subunit beta)
- FTL (ferritin light chain)
- RAB11A (RAB11A, member RAS oncogene family)
- FTH1 (ferritin heavy chain 1)
- CRHBP (corticotropin releasing hormone binding protein)
- SOAT1 (sterol O-acyltransferase 1)
- PGM3 (phosphoglucomutase 3)
- LRP2 (LDL receptor related protein 2)
- MCHR1 (melanin concentrating hormone receptor 1)
- TRH (thyrotropin releasing hormone)
- CDH4 (cadherin 4)
- ACAT1 (acetyl-CoA acetyltransferase 1)
- ICAM1 (intercellular adhesion molecule 1)
- ACP2 (acid phosphatase 2, lysosomal)
- SMAD6 (SMAD family member 6)
- LPO (lactoperoxidase)
- DIO1 (iodothyronine deiodinase 1)
- CLCA4 (chloride channel accessory 4)
- ITGAX (integrin subunit alpha X)
- DIO3 (iodothyronine deiodinase 3)
- SH3BP5 (SH3 domain binding protein 5)
- RPS6KA1 (ribosomal protein S6 kinase A1)
- SLC30A1 (solute carrier family 30 member 1)
- BTG2 (BTG anti-proliferation factor 2)
- TIPARP (TCDD inducible poly(ADP-ribose) polymerase)
- FGF2 (fibroblast growth factor 2)
- CLCA2 (chloride channel accessory 2)
- ANK1 (ankyrin 1)
- CXCL14 (C-X-C motif chemokine ligand 14)
- PDE4D (phosphodiesterase 4D)
